Organism: Macaca mulatta
Source: Gene Ontology annotations
Aspect: biological process
Evidence codes: IBA biological aspect of ancestor; IEA electronic annotation

Genes annotated directly (1):
- CLEC3B (C-type lectin domain family 3 member B): involved in, IBA; IEA

Genes annotated directly: involved in, IEA (20):
- SMAD1 (SMAD family member 1)
- DHX36 (DEAH-box helicase 36)
- TMEM119 (transmembrane protein 119)
- TMCO1 (transmembrane and coiled-coil domains 1)
- SOX9 (SRY-box transcription factor 9)
- FGFR3 (fibroblast growth factor receptor 3)
- SPP1 (secreted phosphoprotein 1)
- ATP6V0A4 (ATPase H+ transporting V0 subunit a4)
- FZD9 (frizzled class receptor 9)
- COL2A1 (collagen type II alpha 1 chain)
- EXT2 (exostosin glycosyltransferase 2)
- GDF2 (growth differentiation factor 2)
- ADAMTS12 (ADAM metallopeptidase with thrombospondin type 1 motif 12)
- A0A5F8APL3
- MESD (mesoderm development LRP chaperone)
- DMP1 (dentin matrix acidic phosphoprotein 1)
- EIF2AK3 (eukaryotic translation initiation factor 2 alpha kinase 3)
- EXT1 (exostosin glycosyltransferase 1)
- ATP6V1B1 (ATPase H+ transporting V1 subunit B1)
- IBSP (integrin binding sialoprotein)

Genes annotated directly: involved in, IBA (7):
- CLEC11A (C-type lectin domain containing 11A)
- CLEC3A (C-type lectin domain family 3 member A)
- RUNX1 (RUNX family transcription factor 1)
- RUNX2 (RUNX family transcription factor 2)
- RUNX3 (RUNX family transcription factor 3)
- SOST (sclerostin)
- TNFRSF11A (TNF receptor superfamily member 11a)

Further genes annotated to more specific terms (74):
- ACHE (acetylcholinesterase)
- ACVR1 (activin A receptor type 1)
- ACVR2A (activin A receptor type 2A)
- AKT1 (AKT serine/threonine kinase 1)
- ALPL (alkaline phosphatase, biomineralization associated)
- ANKH (ANKH inorganic pyrophosphate transport regulator)
- ASPN (asporin)
- ATF4 (activating transcription factor 4)
- BGLAP (bone gamma-carboxyglutamate protein)
- BMP2 (bone morphogenetic protein 2)
- BMP3 (bone morphogenetic protein 3)
- BMP4 (bone morphogenetic protein 4)
- BMP7 (bone morphogenetic protein 7)
- BMPR1A (bone morphogenetic protein receptor type 1A)
- BMPR1B (bone morphogenetic protein receptor type 1B)
- BMPR2 (bone morphogenetic protein receptor type 2)
- CCDC154 (coiled-coil domain containing 154)
- CCL3 (chemokine (C-C motif) ligand 3)
- CCN2 (cellular communication network factor 2)
- CCN4 (cellular communication network factor 4)
- CER1 (cerberus 1, DAN family BMP antagonist)
- CLEC5A (C-type lectin domain containing 5A)
- COL13A1 (collagen type XIII alpha 1 chain)
- COL1A1 (collagen type I alpha 1 chain)
- CTNNB1 (catenin beta 1)
- CYP24A1 (cytochrome P450 family 24 subfamily A member 1)
- CYP27B1 (cytochrome P450 family 27 subfamily B member 1)
- DLX5 (distal-less homeobox 5)
- ENPP1 (ectonucleotide pyrophosphatase/phosphodiesterase 1)
- EPHA2 (EPH receptor A2)
- FIGNL1 (fidgetin like 1)
- FOXC1 (forkhead box C1)
- GDF10 (growth differentiation factor 10)
- GLI1 (GLI family zinc finger 1)
- GLIS1 (GLIS family zinc finger 1)
- IFITM5 (interferon induced transmembrane protein 5)
- IGF1 (insulin like growth factor 1)
- IGF2 (insulin like growth factor 2)
- IGFBP2 (insulin like growth factor binding protein 2)
- IGFBP3 (insulin like growth factor binding protein 3)
- INPPL1 (inositol polyphosphate phosphatase like 1)
- LEF1 (lymphoid enhancer binding factor 1)
- LGR4 (leucine rich repeat containing G protein-coupled receptor 4)
- LIMD1 (LIM domain containing 1)
- MAP2K6 (mitogen-activated protein kinase kinase 6)
- MAP3K7 (mitogen-activated protein kinase kinase kinase 7)
- MAPK11 (mitogen-activated protein kinase 11)
- MMP13 (matrix metallopeptidase 13)
- MYOC (myocilin)
- NOG (noggin)
- NPR2 (natriuretic peptide receptor 2)
- PANX3 (pannexin 3)
- PHOSPHO1 (phosphoethanolamine/phosphocholine phosphatase 1)
- PLXNB1 (plexin B1)
- PRICKLE1 (prickle planar cell polarity protein 1)
- PTH (parathyroid hormone)
- PTHLH (parathyroid hormone like hormone)
- PTN (pleiotrophin)
- PTPRB (protein tyrosine phosphatase receptor type B)
- RHOA (ras homolog family member A)
- RYR1 (ryanodine receptor 1)
- SBDS (SBDS ribosome maturation factor)
- SEMA4D (semaphorin 4D)
- SFRP1 (secreted frizzled related protein 1)
- SH3PXD2B (SH3 and PX domains 2B)
- SIRT7 (sirtuin 7)
- SMAD3 (SMAD family member 3)
- SMAD5 (SMAD family member 5)
- SMAD9 (SMAD family member 9)
- SNAI1 (snail family transcriptional repressor 1)
- SNAI2 (snail family transcriptional repressor 2)
- SP7 (Sp7 transcription factor)
- TMT1A (thiol methyltransferase 1A)
- TNN (tenascin N)

GO term: ossification
The formation of bone or of a bony substance, or the conversion of fibrous tissue or of cartilage into bone or a bony substance.
Identifier: GO:0001503
Synonyms: bone biosynthesis; bone formation; osteogenesis
Parent terms: is a multicellular organismal process
Child terms with annotated genes: osteoblast differentiation (53); bone mineralization (20); replacement ossification (9); ossification involved in bone maturation (8); ossification involved in bone remodeling (1)
